GO term: generative cell mitosis
Species: Arabidopsis thaliana
Database: Gene Ontology annotations
Description: The process in which the generative cell divides by mitosis to form two haploid cells. These will subsequently differentiate into sperm cells.
Identifier: GO:0055047
Parent terms: is a mitotic nuclear division; part of male gamete generation
Aspect: biological process
Evidence codes: IMP mutant phenotype

Genes annotated directly (3):
- DUO1 (myb-like HTH transcriptional regulator family protein): involved in, IMP PMID:15618418
- FBL17 (RNI-like superfamily protein): acts upstream of or within, IMP PMID:19277118
- GSL10 (glucan synthase-like 10): acts upstream of or within, IMP PMID:20039178
